# PMC3806835-pone.0078585.s001.docx-8-ABL1 ABL1

Organism: Homo sapiens
Source: Enrichr library Rummagene kinases
Set type: gene sets mined from supplementary tables of open-access papers
Resource: https://rummagene.com/

Genes (93):
- CCNB3 (cyclin B3)
- TGFB1 (transforming growth factor beta 1)
- YWHAQ (tyrosine 3-monooxygenase/tryptophan 5-monooxygenase activation protein theta)
- CDC14B (cell division cycle 14B)
- MCM6 (minichromosome maintenance complex component 6)
- ORC4 (origin recognition complex subunit 4)
- ATM (ATM serine/threonine kinase)
- FZR1 (fizzy and cell division cycle 20 related 1)
- STAG1 (STAG1 cohesin complex component)
- CDKN2B (cyclin dependent kinase inhibitor 2B)
- MCM7 (minichromosome maintenance complex component 7)
- SMC1B (structural maintenance of chromosomes 1B)
- CDC23 (cell division cycle 23)
- CCNA1 (cyclin A1)
- YWHAB (tyrosine 3-monooxygenase/tryptophan 5-monooxygenase activation protein beta)
- DBF4 (DBF4-CDC7 kinase regulatory subunit)
- ANAPC7 (anaphase promoting complex subunit 7)
- CCNH (cyclin H)
- RBL2 (RB transcriptional corepressor like 2)
- PTTG1 (PTTG1 regulator of sister chromatid separation, securin)
- GSK3B (glycogen synthase kinase 3 beta)
- SMAD3 (SMAD family member 3)
- CDK2 (cyclin dependent kinase 2)
- CDC14A (cell division cycle 14A)
- CDC20 (cell division cycle 20)
- TFDP1 (transcription factor Dp-1)
- SKP2 (S-phase kinase associated protein 2)
- SFN (stratifin)
- HDAC2 (histone deacetylase 2)
- CDKN1A (cyclin dependent kinase inhibitor 1A)
- STAG2 (STAG2 cohesin complex component)
- MAD2L2 (mitotic arrest deficient 2 like 2)
- SKP1 (S-phase kinase associated protein 1)
- EP300 (EP300 lysine acetyltransferase)
- RBX1 (ring-box 1)
- ANAPC10 (anaphase promoting complex subunit 10)
- ANAPC4 (anaphase promoting complex subunit 4)
- RAD21 (RAD21 cohesin complex component)
- MCM5 (minichromosome maintenance complex component 5)
- CDKN2C (cyclin dependent kinase inhibitor 2C)
- ZBTB17 (zinc finger and BTB domain containing 17)
- ANAPC11 (anaphase promoting complex subunit 11)
- RBL1 (RB transcriptional corepressor like 1)
- CDK6 (cyclin dependent kinase 6)
- BUB3 (BUB3 mitotic checkpoint protein)
- CCND3 (cyclin D3)
- TGFB3 (transforming growth factor beta 3)
- CUL1 (cullin 1)
- SMC1A (structural maintenance of chromosomes 1A)
- ANAPC13 (anaphase promoting complex subunit 13)
- CDK4 (cyclin dependent kinase 4)
- CDK7 (cyclin dependent kinase 7)
- RB1 (RB transcriptional corepressor 1)
- CDKN1B (cyclin dependent kinase inhibitor 1B)
- CDC26 (cell division cycle 26)
- CDKN2D (cyclin dependent kinase inhibitor 2D)
- SMAD2 (SMAD family member 2)
- CREBBP (CREB binding lysine acetyltransferase)
- YWHAG (tyrosine 3-monooxygenase/tryptophan 5-monooxygenase activation protein gamma)
- E2F2 (E2F transcription factor 2)
- CDKN2A (cyclin dependent kinase inhibitor 2A)
- CDKN1C (cyclin dependent kinase inhibitor 1C)
- SMAD4 (SMAD family member 4)
- PRKDC (protein kinase, DNA-activated, catalytic subunit)
- PTTG3P (pituitary tumor-transforming 3, pseudogene)
- CCND2 (cyclin D2)
- ORC3 (origin recognition complex subunit 3)
- E2F1 (E2F transcription factor 1)
- ANAPC1 (anaphase promoting complex subunit 1)
- YWHAZ (tyrosine 3-monooxygenase/tryptophan 5-monooxygenase activation protein zeta)
- TFDP3 (transcription factor Dp family member 3)
- PTTG2 (pituitary tumor-transforming 2)
- GADD45B (growth arrest and DNA damage inducible beta)
- E2F5 (E2F transcription factor 5)
- MAD1L1 (mitotic arrest deficient 1 like 1)
- ORC2 (origin recognition complex subunit 2)
- CCNB1 (cyclin B1)
- CHEK2 (checkpoint kinase 2)
- ANAPC2 (anaphase promoting complex subunit 2)
- YWHAE (tyrosine 3-monooxygenase/tryptophan 5-monooxygenase activation protein epsilon)
- MAD2L1 (mitotic arrest deficient 2 like 1)
- MDM2 (MDM2 proto-oncogene)
- E2F4 (E2F transcription factor 4)
- CCNE1 (cyclin E1)
- CCND1 (cyclin D1)
- ATR (ATR checkpoint kinase)
- TFDP2 (transcription factor Dp-2)
- CDC27 (cell division cycle 27)
- MCM3 (minichromosome maintenance complex component 3)
- HDAC1 (histone deacetylase 1)
- CDC7 (cell division cycle 7)
- SMC3 (structural maintenance of chromosomes 3)
- CDC14C (cell division cycle 14C)

Study: PMC3806835
